Organism: Homo sapiens
Source: Enrichr library PFOCR Pathways 2023
Set type: genes read from a pathway figure of a published paper
Resource: https://pfocr.wikipathways.org/

Genes (45):
BCL6, CCN3, CCN5, CD14, CD9, CDC42, CDH11, CSF1R, EGF, EIF4E3, EMB, EPG5, FGFR3, FOS, GAB1, GADD45A, GRB7, IL12A, IL24, IRS1, ITGB1, ITGB4, JUP, MARCKSL1, MEX3A,
NHERF1, NREP, NUAK1, PDGFB, PDGFC, PECAM1, PIK3C2B, PIK3R2, PRXL2A, PTK2B, RAC1, RRAS, S1PR3, SELL, SNN, SORT1, SOX4, TBXA2R, TFAP2C, XBP1

Set: PMC5915057 F4
Study: PMC5915057
